esophageal varix
Homo sapiens, Harmonizome dataset HPO Gene-Disease Associations

Link: http://compbio.charite.de/hpoweb/showterm?id=HP:0002040
Set type: phenotype
Association: gene-phenotype associations by mapping disease genes to disease phenotypes
Measurement: association by data aggregation

Genes (18):
- ACVRL1 (activin A receptor like type 1)
- ARHGAP31 (Rho GTPase activating protein 31)
- ATP7B (ATPase copper transporting beta)
- CBS (cystathionine beta-synthase)
- DOCK6 (dedicator of cytokinesis 6)
- ENG (endoglin)
- EOGT (EGF domain specific O-linked N-acetylglucosamine transferase)
- F5 (coagulation factor V)
- GBE1 (1,4-alpha-glucan branching enzyme 1)
- GDF2 (growth differentiation factor 2)
- JAK2 (Janus kinase 2)
- KRT18 (keratin 18)
- KRT8 (keratin 8)
- LIPA (lipase A, lysosomal acid type)
- NOTCH1 (notch receptor 1)
- PKHD1 (PKHD1 ciliary IPT domain containing fibrocystin/polyductin)
- RBPJ (recombination signal binding protein for immunoglobulin kappa J region)
- SMAD4 (SMAD family member 4)
